# mmu-miR-29b-1-5p

Organism: Mus musculus
Source: RegNetwork

Targets (30):
- Actc1 (actin, alpha, cardiac muscle 1)
- Ahdc1 (AT hook, DNA binding motif, containing 1)
- AI118078
- Arg1 (arginase, liver)
- Arih1 (ariadne RBR E3 ubiquitin protein ligase 1)
- Bcl11a (BCL11 transcription factor A)
- Cux1 (cut-like homeobox 1)
- Dync1i1 (dynein cytoplasmic 1 intermediate chain 1)
- Enpp2 (ectonucleotide pyrophosphatase/phosphodiesterase 2)
- Ewsr1 (Ewing sarcoma breakpoint region 1)
- Fezf2 (Fez family zinc finger 2)
- Fkbp2 (FK506 binding protein 2)
- Folr1 (folate receptor alpha)
- Hivep1 (human immunodeficiency virus type I enhancer binding protein 1)
- Hnrnpab (heterogeneous nuclear ribonucleoprotein A/B)
- Kpna3 (karyopherin subunit alpha 3)
- Nfia (nuclear factor I/A)
- Nr2f2 (nuclear receptor subfamily 2, group F, member 2)
- Nuak2 (NUAK family, SNF1-like kinase, 2)
- Ola1 (Obg-like ATPase 1)
- Prelid3b (PRELI domain containing 3B)
- Ptp4a2 (protein tyrosine phosphatase 4a2)
- Ralgds (ral guanine nucleotide dissociation stimulator)
- Sbf1 (SET binding factor 1)
- Sez6l2 (seizure related 6 homolog like 2)
- Slc29a1 (solute carrier family 29 (nucleoside transporters), member 1)
- Spdye4b (speedy/RINGO cell cycle regulator family, member E4B)
- Stat4 (signal transducer and activator of transcription 4)
- Tardbp (TAR DNA binding protein)
- Ubap2l (ubiquitin-associated protein 2-like)
